Organism: Homo sapiens
Source: Harmonizome dataset InterPro Predicted Protein Domain Annotations
Set type: protein domain
Association: protein-protein domain associations by sequence similarity to domain signatures
Measurement: association by computational motif search

Genes (13):
MYH10, MYH2, MYH7, MYH6, MYH15, MYH4, MYH7B, MYH3, MYH13, MYH9, MYH1, MYH11, MYH8

Set: Myosin, N-terminal, SH3-like
Link: https://www.ebi.ac.uk/interpro/entry/IPR004009
